Organism: Homo sapiens
Source: Harmonizome dataset ENCODE Transcription Factor Targets (part 2 of 4)
Set type: transcription factor
Association: target gene-transcription factor associations by binding of transcription factor near transcription start site of gene
Measurement: transcription factor DNA-binding by ChIP-seq

Genes, continued:
POLG2, CYP17A1, NDUFA10, DEFB110, KCTD20, KLRC4, RNPEPL1, CR1L, ARHGAP11B, TERT, R3HDM4, SLC22A23, FRAS1, FAM131A, CACNA1A, MIR3194, LMAN2L, RTF1, ROMO1, AGFG1, TLR2, C1orf159, RNF152, AP1G2, MIR3675,
ABCF3, PPP2R3B, TICRR, STEAP4, EREG, CARNMT1, SEC61A2, STRADB, POLR2H, SEPTIN10, ATP6AP1, CTPS1, DNAJB5, AUTS2, RAC1, ESRP2, SMIM12, CIC, H2BC10, MTMR14, NOVA2, DMAP1, SLC10A6, MRPS12, DTX3,
DPH6, COX6B2, PPHLN1, LPIN2, SELENOW, CPLX2, SNHG12, ITGA6, PRSS22, SHISA4, CLDN19, LSMEM1, C1QL4, SMCO1, DOCK1, STON1, CELF6, RPL7A, B4GALT4, TNFSF8, MAN2C1, SALL4, FBXW2, PJVK, RPS8,
CLUL1, GBX2, SEMA4B, VPS35L, DNAJC25-GNG10, RING1, BLOC1S1-RDH5, LETMD1, HOXD9, ASB18, CDK9, SNORD12, CLTRN, ORMDL1, MZB1, CHMP2B, ACY3, B3GAT3, TASOR, SLC25A13, ARL4A, TACO1, FAM180B, NPHP3, SLC7A5P2,
TMEM52, POLR2G, SCN1B, SRD5A1, MIR1257, DDX39A, FIMP1, PRSS3, SLC43A3, DYM, AGAP11, NBPF1, HEXA-AS1, VIRMA, FN3KRP, SLC30A3, CD320, MRPL13, HCFC1, MIR629, NEFM, ABL1, NFATC2IP, ORM2, HRC,
DSCR8, LAMP1, PRSS40A, TBK1, PPCS, ANKRD20A5P, LOC646762, PPM1J, CFAP20, EIF3B, H2BC17, PPP5C, CSTF2T, ATP1B1, ELL2, RBM14, MRPL54, ACAA2, INTS3, PYCR1, CACNA1D, ERF, ACOT1, EIF3H, TAF13,
SERTAD1, UTP25, NOD1, SOST, COMMD10, NEU1, ANKFY1, NET1, STX17, ITPRIP, EDEM1, TMUB2, MAP3K7, ARC, ERICH6, SNHG6, MNAT1, RDH14, SFRP1, CNOT8, FGF14, G6PC3, SEC23B, CTNNBIP1, SHC3,
RENBP, NDUFAF2, MCAT, RBMXL1, OCIAD1, MCOLN2, FBL, SSTR1, RHBDD3, NME3, ADAMTS1, TIGD2, LACTB2, MRPL55, SLC29A3, TAF6L, NOMO3, MAB21L3, SLC38A7, ELL, MYBL1, H2AC16, MRPL1, SNORD45C, AMDHD1,
ANKRD13A, TMEM14C, MIR18A, PLK1, HNRNPH1, SGK1, PRDM6, AKIRIN1, IK, PRKCSH, FZD7, LOC644961, HYPK, MIR769, MIR573, SHISAL2B, SLC4A11, LYG2, TAF5, FKBP1A, SLC26A10P, EMBP1, ITGB5, RALB, ERCC6L,
ORC4, FLJ46066, MIR1181, TBXA2R, ATF7IP2, MIR1184-2, LOC220729, SNX30, CAHM, ACSM5, RPP30, RAD51B, NDUFS5, SMC4, DARS2, STUB1, GON4L, HNRNPH3, PHOSPHO1, C10orf95, SNORD16, STARD9, SCRT1, ARHGEF18, AHCTF1,
CDC42SE1, SIGMAR1, RPL36A, LOC653653, TNFRSF13C, TAOK1, ACAP2, MAT2B, MORC2, DIS3L, SESTD1, PECR, ENPP7, BRWD1, SLC25A22, GCGR, AGTPBP1, ARHGAP5-AS1, CRELD1, TGFBR2, TCEAL3, MTA2, SUMF1, NISCH, TOGARAM1,
PGP, ANKRD54, GAS5, NINL, A1BG, ARFGAP3, ASB5, GSR, PMS2P1, SMIM13, DNTT, CARMIL3, SYT7, ENTREP3, SRP54, ACSS3, LPCAT4, PGK1, BARD1, CLK2, HAAO, IGDCC3, SLC25A3, NKD2, NDUFB6,
SAMD14, BTBD10, SCRT2, CIAO1, STK3, KRTDAP, SMIM7, SPSB3, GALNT18, ACTL6A, POFUT1, LENG8, GOSR1, KIF2A, CDC25C, GH2, PWWP2A, RNF115, MAP3K8, LINC00485, SOD2, LUC7L2, CCDC18, TMEM223, EFEMP2,
DYNLT4, GCFC2, RD3, FOXE1, ALG3, SP4, DNTTIP2, SNHG4, TM9SF4, ARL9, CBX4, FAM117B, NAT10, SLC25A4, C2orf69, GLB1L2, DHTKD1, CCNL1, ASPM, POLR1E, PHKB, ODR4, PTPN1, SNAP47, HEXB,
SLC71A1, ESCO1, SCARA3, AK5, PGS1, CIRBP-AS1, IZUMO2, CDK13, TIMM29, CLSTN3, PAPSS1, SEC16A, CA13, ALKBH5, ATG101, TBKBP1, STAR, HDDC3, DNAJB11, SNRPA1, APOB, CAV1, IRAK1, FAM194C, PGM2L1,
RPE, MORN1, OXNAD1, ARHGAP22, AFAP1-AS1, TLR5, HINT3, TOE1, PFKP, PRSS21, IFT38, RAB11FIP1, MBOAT7, CEP55, NDUFB3, MOB3B, SLC27A1, PGRMC2, SLC25A38, TNFSF13, MIR3191, FBXL2, GOLGA8EP, ROR1, TAF1A,
RPS29, PPM1H, CCL3, LOC728392, AZIN1, NFKBIA, PDE7B, SLC9A5, IP6K3, AP2A1, RAB18, LOC283922, CXCL13, EEF1A1, NHLRC1, GLRA3, MICAL1, SDC2, CDC73, IGFALS, LOC440461, SLC25A17, LCA5L, MIR22HG, EXOC2,
COQ7, DET1, GTF2H3, BTRC, RIC1, RRP7BP, BACH1, CISD1, AUP1, PANK4, HIRIP3, ALG12, APEH, SLC16A6, MAP3K10, NAGS, COBLL1, SHISA7, CAMKK1, NEUROD1, ARHGEF39, SETD9, RAB11A, MPI, PLK2,
ADAT1, KIF11, TMEM256, MIR2277, SARNP, SRSF4, PER1, CCDC136, C6orf89, NDUFB10, SARS2, MIR144, FBXL19-AS1, HOXD4, NR1D2, NDE1, PSMB10, NAGPA, SUCLA2, MRE11, KRTAP5-7, GNAI3, FAM50A, PTPRO, HAGH,
NUDT3, LRRC49, SERBP1, MIR3925, PATZ1, ADORA2A-AS1, C9orf43, FLT3, TGFB1, PAX7, GUSBP1, METTL21A, PNP, LOC100133920, RBBP7, PKMYT1, RGPD1, ALS2, LSM10, SLC71A3P, NPW, RRAGB, LYPLA1, GPRC5C, BRD9,
SPHK2, SERAC1, PC, FAM86B1, CWF19L2, PGAM5, FAHD2A, LOC100272217, PNPLA7, ASCC2, MIA3, RER1, PTTG1IP, TMED10, MED21, SARDH, MKLN1, SQSTM1, SSC5D, FZD2, PARP9, PCLO, ASNS, CFAP184, H4C16,
RAF1, SNORD2, CLPTM1L, MMP1, ADIRF, PDE6G, CRCP, POM121L9P, CHMP4C, GANAB, PPP1CC, STAT2, LOC100132352, TAF4B, AKAP13, DPP9, KDM4C, RIMBP3C, NRXN2, C12orf42, CNIH4, MIR182, SCD, BABAM1, SNAPC3,
SIRT5, FLJ44511, CSKMT, PKP4, FAM3A, DLEU7, NHSL1, CSAD, HSF2, MTERF4, ACAN, MT1A, LIMK1, HASPIN, CD70, CTSO, GSG1, DUSP23, CHPF2, SLBP, PHTF2, NKX6-1, ADHFE1, NOP16, SNORD110,
TEX2, F2, CCPG1, KLF11, GCLM, ZNRD2, SLC2A8, CPPED1, REV1, GALNT6, PAICS, KLHL31, BMP2K, NEB, HSD17B7P2, LOC100288181, ANAPC13, CEACAM1, DYRK3, RASA4, SNORA61, TAC1, FOXD3, C4orf17, ELP3,
OTUB2, ERVFRD-1, LINC00200, RPL23AP82, CYBRD1, PCCB, IRF1, HEBP2, DNAJA2, BRF2, HAPLN4, HSF4, TMEFF2, DRC9, S100A16, LINC02381, NDUFA11, PRDX1, SBDS, SLC29A4, RAVER2, NDUFS3, CEP170, PTPDC1, ARHGEF28,
DYNC2H1, RIF1, DDIT3, MIR1915, DYNLT2B, NOA1, KIF18A, MDN1, RFTN2, GXYLT2, RPL9, FAM184B, SLC4A1AP, TCFL5, AQP7P3, PSD, COG5, PDS5B, NIBAN2, MIR4287, LRRC25, DIMT1, RPN2, LATS2, TEDC1,
KCTD11, CEBPZ, GABPB2, HOXA2, EPS15, DKFZP434A062, ARPP19, BRPF3, SLC5A11, CKAP5, GATA5, LOC100294362, FKBP6, RBM15B, CLDND1, SREK1IP1, AIFM1, LOC100505715, SURF4, LINC00184, ADISSP, BPNT1, CHAMP1, ATAD2, PPFIA1,
NCKAP1, ING5, LOC100505666, ABI3BP, C18orf63, DUSP8, ATP1A1, METTL14, CHRNA7, CCDC80, DHODH, CRABP2, PUSL1, SART3, CA9, HYCC1, GGNBP1, TMEM134, SCAP, TMEM43, NECTIN2, TMEM120B, H2AC21, SCO2, TMEM106C,
TMEM120A, LTBP4, CCDC159, CLINT1, INTS5, MIR4674, ARL4C, KIAA1586, MRS2, SELENOI, KLC4, KRT7, IGSF9, JMJD7, MASTL, BTBD1, COPZ1, OMP, HIGD2A, CCDC66, ATRIP, MDM2, MIR4453HG, MED14, EDN3,
KLRC4-KLRK1, KNG1, LOC731424, RABGAP1L, ID3, NRBF2, PPIL4, RABAC1, MRPS10, SYT6, LOC344967, KDM5B, ADGRE5, SVOP, ADIPOR2, STT3A, COX18, C11ORF48, SEMA3F, TINF2, TBC1D3B, SGSM2, RETREG1, SMIM29, PSG10P,
NLE1, CALR, MIR3179-3, CIAPIN1, PA2G4, HEATR3, NDUFC1, GOLT1A, GPR26, PLEKHF2, INCENP, ARID2, DHX58, AKAP12, VCF1, DDX11L2, KDM2A, BCL7B, PRPF40B, FAM114A2, GRAMD1A, DDX56, DUSP16, CYP24A1, KIF15,
PDCD2L, GPR37, EWSR1, FAM177A1, FOXA3, NUDT13, LOC728554, DAD1, GSTP1, AQR, H4C4, MIR212, GPCPD1, GLRX5, LIN28A, H4C11, PAN3-AS1, BIK, CCDC138, TKFC, MIR181A2HG, FBXO7, EIF4A3, AKAP10, SCN4A,
PSMB2, SNORA17B, SRRM1, BET1L, EMC8, PPIL1, RGL1, JOSD2, TIMM13, PCLAF, SCAF1, JMY, SNX17, TMEM214, SIRAL1, EIF2AK4, IQGAP3, LOC100507501, DPAGT1, PRRG2, GPRIN2, KMT5C, ETV4, TDP2, NHLH2,
RBM18, KRTAP23-1, DNTTIP1, PIF1, DNMT3L, GFM2, RAB33B, GUCA1A, RFXANK, EBAG9, CMC1, GATD3, RHOA, ENOX2, DIDO1, THAP7-AS1, SPOCD1, PILRB, HDAC7, EGLN2, IL10RA, PRR20A, SLC25A14, SUMO3, ARFIP2,
ARF6, SH3RF3, MIR661, GCH1, RBBP6, MRPL35, PRELID3A, ISOC2, TAB1, SDCBP, SNORD76, CAMK2G, CD109, RAB36, GALNT4, CLMP, SCGB1C1, SLC12A6, IRAK1BP1, GKAP1, RUFY4, MIR4632, SNX13, EIF4B, DCAF8L2,
FKBPL, HTATSF1, ADCY1, SDHA, ERCC6, ATG10, HMG20B, ATP6V0B, CST1, ATXN7L1, TNFRSF12A, MEOX1, TCEAL8, DHX8, MAOA, HDAC8, ASB2, MIR1184-1, HOXB2, LLGL1, IL36R, SLC75A1, WHRN, RASAL2, GTPBP2,
MIR128-2, PPM1B, IL32, LSP1, MLYCD, METTL16, KIAA1328, CNNM2, PLD1, METAP2, NELFB, RPS6KA3, MRPS27, RPL26L1, INTS6L, EID2B, CISH, GPR156, FBXO25, ASF1B, LMBR1, MVK, RPL14, SLC25A12, ETFRF1,
MRPL44, CHD8, SPRY1, LSM14B, PTP4A2, RFT1, HOTAIRM1, PLTP, CRNDE, PSMD2, PDZK1, NUP62CL, RADIL, FAM193B, MIR941-4, FBXO45, HACL2, RPL36A-HNRNPH2, SLC14A1, ADAMTSL2, CLN8, OXLD1, CASP8AP2, KPNA7, OR8G1,
KCTD15, IL15RA, EXD1, CCSER2, NUDT8, C2CD4C, GSTM1, GNG12, NOL4, ACVR1B, FAAP24, BOD1L1, CHRM1, SLC25A51, MIR4531, PLPP4, SERPINA3, CNBD2, TMEM132E, NIP7, MTRFR, PSMA4, SPCS3, COQ9, PKNOX1,
D2HGDH, TARDBP, ADCK2, PSMB1, RGL2, ATP5PD, NXT1, ERN1, RPL27, SNORA44, SLC11A1, NSMCE1, PURB, CCDC121, LINC00265, HERPUD2, ANKRD13D, KLK8, GCNT2, MAFG, MBD5, NCEH1, TMED1, TNFRSF21, GCC2,
CYREN, MTRES1, HSPB2, HERC4, PSMC3IP, SERPINC1, EIF5B, SNAR-A9, AFG2A, EXOSC6, ERCC5, SKOR1, NUP210, ENTPD4, LGI4, PGLYRP1, TIPE1, BOLA3, OCIAD2, SYNE4, NUPR1, PSMD6, NOTCH3, SH3GLB1, S100Z,
MIR3913-1, RHOT2, SRA1, RPL4, CCT6A3P, H2BC20P, TMEM185B, ERCC4, SHC2, SETD2, MRPL50, NOVA1, CLCN7, SCLY, OR8G2P, SP140, STK17B, ARMCX3, PPIP5K1, GIT1, SEMA6D, ENPP3, PGBD4, VMA12, PRDM4,
RAB4B, CPNE2, MRPL46, CRLS1, MATR3, GPC3, POLRMT, HNRNPU, POLE, HOMER3, TMPPE, ATP2A2, PCP4, SNAP29, OR2B2, SNORD99, SURF1, CENPBD1P, PDPN, FAM215A, NEK11, SDHAF1, COMMD5, ABCC6, ABHD8,
STARD3, ICAM1, SNORD104, PRMT5, HGS, SLC7A2, TMEM33, COPS8, MRNIP, CNTNAP1, LOC286059, STAMBP, TMEM106B, CENPA, TMEM260, L3MBTL2, MIR199B, CCDC57, FMR1, MTM1, NANOS1, POGZ, PCYOX1L, KLHL2, CC2D2B,
NMI, CD8A, PHOX2A, COQ4, HIF1A, LOC652276, GPR39, FLJ39080, FAM76A, RASD1, HOXA6, PARP4, CDH1, SACK1E, DLGAP1, NUBPL, SH2D4A, DNAJC27-AS1, PAH, KLHL28, FAM66E, CDIPT, H2BC12, INTS10, SLC12A2,
SLC48A1, E2F6, TMEM201, APH1B, POLR3H, IL1R2, MMAB, FGFR1OP2, GPRASP3, PRDM1, PEX16, NXT2, RFWD3, CGGBP1, STX6, GOLPH3, RGPD8, NBPF9, TANGO6, PPIB, PLEKHG2, PEX39, KMT2D, LRRC3, KIF21A,
BPGM, KRTAP4-6, AFF1, SZT2, LAMB1, ORMDL2, MXD1, MRPL57, TGFBI, WASHC2A, SNORD27, MAEL, DDX1, ERO1A, GGA2, PRR20E, CSRNP2, MAP4, LOC100506368, CPEB2, RPLP2, GNAI2, IL6ST, STX2, SRSF9,
GPA33, SNORD31, HCN2, CDCP1, ELAVL4, SNORA13, IKBIP, RAD51D, DCUN1D2, MET, MYH9, CTSD, ACP7, PCYT2, MIR221, TMEM105, NANP, PDP2, SERF2, CDK5R1, ATG3, CCDC71, RGL3, ALG14, PHB1,
FZD9, MIS18BP1, MAPRE2, SNORA71E, GAPDH, FFAR2, SLC4A2, GANC, SSUH2, ATOH7, DDT, ST6GALNAC2, PDIA4, SNHG32, RFK, AGAP9, GDE1, TDRKH, DR1, TNKS, SLC67A1, GAD1, P2RX5-TAX1BP3, ATXN3, STK25,
ILDR2, TBC1D20, THAP10, SHLD1, PLEKHM3, GNB1L, AFMID, EMB, RPGRIP1L, POC1B-GALNT4, HERC1, DPP4, DICER1, CLOCK, CDK2AP1, PRMT6, CDKN2C, MIR4471, BBS9, RASAL3, DNAAF4-CCPG1, LPGAT1, TDRD7, PNISR, NOTCH2,
ARFGEF1, IQGAP2, DROSHA, POU4F1, L1TD1, CLDN12, SHB, DENND2D, MGMT, DZIP1, TGIF2-RAB5IF, SCN9A, AVPI1, GPR143, RSL1D1, CTNNB1, PDIA6, EFHC1, STMN1, SPAST, SNORD81, SYBU, SLC38A12, IFT20, ENHO,
TCP10L2, GCSAM, CLRN1-AS1, SLC25A33, PLXNA4, ENDOG, PLOD2, ARG2, PTP4A1, CSTF1, MTARC1, RIPOR1, RAB3C, ATP5F1B, GTSE1-DT, ARMC10, FTL, ATP5MG, HYAL3, MXRA7, AK4, PURA, IGF2BP1, GXYLT1, POMP,
BDNF-AS, INHBE, DDX49, CADPS, CDX2, CAPN1, RBM28, MSX2P1, MIR3180-2, ELF3, MOB1B, GAA, LOC400927, PARD6A, SLC37A3, APOBEC3B, ANKRD55, RIT1, HNRNPK, SMYD3, POGLUT3, MTHFD1, MKNK1, SHOC2, SNORA71B,
SMARCA4, ISCA2, AHDC1, FAM138F, SETD1B, LAMTOR1, MIR663A, SUDS3, STAU1, RAB21, EFNA5, DNAJC5B, ABRACL, TJP2, PDRG1, MAP2K3, RAD51, SERPINB8, HLCS, ABHD15, STIM1, JADE2, KLKP1, ODAD3, FAABTP,
FOXH1, GEMIN8, IRS2, SCYL3, LOC441666, MIR4309, CYB561D1, ADCY7, SRFBP1, HINT2, MIR7-3HG, TCAF1, PYCR2, GPRC5A, INPP5A, COPS9, HPDL, APLN, P2RX7, CTNNA2, CTSF, LOC285484, NEK1, DCBLD1, DCAF10,
PNPLA5, LRMDA, ATG12, METTL22, RPL6, SKA2, TAF3, B3GALT4, POLDIP3, HJURP, MLLT10, SART1, BFSP1, SMARCC1, SGF29, EEPD1, DMKN, GPATCH2L, RAB3D, H1-3, STAC2, RAB14, LRIF1, SLC61A1, METTL17,
NAA20, CT62, NPHP3-ACAD11, PTK2, PKP2, GPR61, SRD5A3, L2HGDH, KLHL7, DRG2, ABITRAM, NOM1, FSHR, MYNN, MBIP, PAPPA, RNF187, CELA2B, HAP1, H3C13, AKR1B1, AURKA, LOC100507053, CWC25, ACTR3,
CIZ1, GUCY2GP, SNORD114-28, RIPK4, GRINA, BBS4, H2BC11, ST6GAL1, TNFAIP1, NFE2L1, LOC100270804, RNF216P1, SMTN, BTBD8, INSIG2, SLC5A3, FHL1, SAMSN1, GSX1, SPTBN2, GNL2, SNCAIP, PSMD4, FCER1G, HSP90AA1,
PVT1, ASXL2, RNF168, PEX6, CC2D1B, MYB, EIF4A1, ARID3A, PRODH2, MED8, FAHD2B, THBS3, SETDB1, CCDC170, C1QL2, SFI1, SF3B3, HRCT1, BCKDHB, TENT4B, ADI1, MBD1, LCMT1, TMEM119, ACSF2,
CHCHD3, EPB41L4A-AS1, SETMAR, IFT74, PRPF40A, EIF2S1, SEPTIN11, MIR4274, MAGEB10, RILP, GGTA1P, DPYSL4, TGFBRAP1, MANF, CACNA1F, MAPK7, DXO, CYTIP, PISD, REPS2, ACD, AMD1, SACK1D, CFL1, SCAF8,
ADPRM, FOXB2, PRPF39, PIK3R5, ST7-AS1, LRRC27, MANBA, DUSP18, CCDC144CP, C19orf73, PNKD, PARVA, DDB1, TCF4, CILK1, ATF7, COL21A1, SRSF5, SNUPN, ANKRD42, FGL1, SYNGR4, OXA1L, LINC00324, CRABP1,
MIS12, SMAD9, MIR642B, DDX51, MAP4K5, TEDC2, MBLAC1, LCN10, IRF2BPL, BNIP3, PKN2, FGD6, GINS3, DYNC1I2, NPFFR1, SLC2A3, CXXC1, CTF1, AGT, ME3, SIKE1, MAP1LC3B2, HNRNPD, H2BC21, ERAP1,
PHETA1, ASAH2B, SNAPC5, FKBP3, MNX1, CCDC32, ITPRIPL2, RFX1, SLC22A20P, ANKRD49, SNAI3, CEBPG, THAP11, ADAM10, ALG10, CDK4, REXO1L2P, GPS2, AOX1, CENPP, CHMP2A, MPG, LOC729970, MRPL12, INO80E,
S100PBP, PPAN, DENND6A, MIR636, EPCIP-AS1, SCRIB, CCDC127, MIR141, IST1, C19orf44, POU6F1, ARPC2, ATP5IF1, STX18, ORC1, SERP1, CNNM3, PKD1P1, PTRHD1, IPPK, RAD51C, KLHL5, NFKBIL1, DAPK3, MTURN,
DDB2, CT55, C5orf15, FKBP1B, SLF2, LAP3, LIN37, HDAC3, SNIP1, FRG1BP, EPHX1, MIR3179-1, STYXL1, B3GNT3, SEC61A1, GALNS, ALDH16A1, GTF2H5, COX7A2, RALY, CRTC2, PCGF1, KCNH4, SIPA1, DALRD3,
ERAL1, RAB30, QTRT2, SEC24D, MIX23, COLGALT1, MTF2, CARD8, NMU, EPO, DUSP1, ELOVL6, ARRDC1-AS1, ARHGAP33, EEF1B2, CNTFR, AQP11, FLJ36000, CITED4, EPM2A, CT45A6, ELAC1, ENTREP1, PLGLA, FXYD4,
CHEK1, MYORG, RGS9BP, POLR3E, CCDC74B, PDSS1, ANKH, TOB1, MIR1250, SNAR-A10, DEPDC7, NAA15, B2M, DCUN1D1, SLMAP, EXOSC8, SNORD101, JOSD1, LAIR1, YJU2B, PDK3, PBX3, CCDC43, PON2, HCFC1R1,
KAT2A, CWF19L1, FANCA, ACAD11, DDN, CLRN1, SRF, RPAP1, PIN1, STAG3L4, NCOA4, SPATA12, IP6K1, IL17B, AHSA1, TMEM187, KDM5A, CCDC117, LOC100130880, JRKL, RALGDS, SLC15A4, LOC100128176, NEMP2, MAP3K7CL,
SUFU, SYT17, PAPLN, SYT14, MED4, H3-4, HYCC2, MIR4273, DPP3, CCNB2, BCAS3, NUDCD2, GNAL, PLEKHJ1, SLC41A1, SNORA64, MCM2, PNMA6A, SMOC1, SSR4, GABRA5, SNORA16A, MEX3B, MALL, CD28,
ATP5PF, POFUT2, NUCLEOLIN, RESF1, RUNX1, PRDM10-DT, SHE, GOLGA1, DNAJB9, DUSP3, GAK, LINC00471, FBXO46, CEP250, KANK2, BPIFB2, TMEM167A, RABL3, LINC00426, EFNA2, SERPINF1, ANKRD10, EEF2K, KRAS, BCL7C,
AMZ2P1, PIP5K1A, IGFBP5, MAPK9, SOX4, SLC38A5, FAAH, FKBP4, LOC100133315, MYCL, CALHM1, ACTB, ALDH2, MIR4716, TNFRSF10D, POM121, KCTD3, DEPTOR, RAE1, CYB5R5, POLR2J, LRRC2, DAGLA, ALDH1A3, HEATR1,
DBF4B, QKI, CHAF1B, OVCA2, GUCY2C, ABHD17C, COG2, PCNA, RUBCN, MYSM1, FYB1, ST7-AS2, TEX261, SETD1A, SNAI1, HARS2, NIPSNAP1, CYBC1, NHERF1, PEX14, CFAP410, RELN, PRUNE2, DHRS4L1, NLRP1,
EVA1C, ANO5, LENG9, NT5C, RNF181, GTF3C6, SERPINB1, SLC30A6, FBRSL1, SPPL3, NDUFB8, KDSR, SCARNA2, BTAF1, PCDHGA11, LOC100131496, MIR4279, PIGG, LEPR, HNRNPM, MEIS3, SPDYA, NIF3L1, CLTB, MIR935,
GSTM2, GPM6B, SLC35E1, SNHG29, IRAG2, PHF13, NIM1K, PCDH9, KLK10, RIMKLB, RPUSD1, PRSS38, DTNBP1, HES7, SLC46A1, KAT5, KHSRP, CYP3A43, IER3IP1, POLR3C, FXYD5, EAF2, ABCC6P1, LRPPRC, MIR4683,
DNAJC25, OR4F16, CDK1, POTEF, ID2, AGPAT3, PEX1, ANKRD12, SLC39A14, MAD2L1, FAM66B, ILF3, CHMP4B, SLC25A39, RUMY4, PAM16, RAB6B, TEX55, NME6, STX3, DNAJB4, STOML2, RPL10, FAM20B, APOOL,
SPIN2A, NAF1, FLJ40194, ABI1, NFATC4, C2orf76, PCDHGA4, BBS10, RECQL, EIF4EBP1, MIR3650, MTSS2, STIP1, KANSL3, ARFRP1, CCDC88C, CCDC180, ABRAXAS2, MIR3199-2, AIP, SYT3, TMEM102, RARG, SLC25A21, ARL3,
NNT, SNAR-A8, NEK6, TBC1D10C, FBXO15, MAPK1IP1L, MATN2, GBA1, CAMTA2, MRPS31, ANAPC16, LINC01547, FAM225A, SLF1, MTO1, CDC34, H1-10-AS1, ARHGAP5, SRBD1, ABRAXAS1, MS4A1, RAB4A, TIPRL, NOMO1, MXD4,
ACKR3, BMF, HNRNPL, C16orf95, PRKACA, SLC25A29, TARS1, CAMKV, SHISA2, CLCF1, CDK11B, RBP5, FAM47E-STBD1, MIER2, CHGB, AP4B1, PLAG1, RNASEH2C, CCDC38, NEDD8-MDP1, GFER, CTPS2, TMEM51-AS1, NUCB1, TRMO,
CDK20, ANKS1A, DNPEP, BRWD3, MGLL, RHOG, ACTR3C, DKFZP434J0226, SLC25A32, LOC100129046, STX10, BEX2, ITPKA, SH2D3C, LAYN, MIR493, RNF185, PGAP1, INTS1, FOS, CEL, ATP5F1D, SYCE2, NRN1L, CDC42SE2,
CLASP2, DCLRE1C, PIP4K2B, LOC100128239, PMVK, RTCB, LOXHD1, PLEKHM1P1, ASB3, STK38L, GFOD1, MPV17L, LAMA2, MRPS2, AKT2, RTL8C, ERBB2, PAK1, KCTD21, RTEL1-TNFRSF6B, CNDP1, B4GALT3, CDC37L1, IARS2, PRRT1,
MLEC, RUVBL2, FLRT2, PLCG2, CDC42, CLK1, ASF1A, SLC25A43, MANEAL, SCFD1, PDCD1LG2, LNPEP, TMEM63B, GSTZ1, CDC50A, BBOF1, MIR4669, PHIP, HMG20A, PEBP1, OPA1, BRCA2, PIK3R3, MTX3, RNF146,
FHIP1A, ALG6, CCRL2, ARPC4, RFFL, BRIX1, GRIK4, CMC2, RBM41, ABCB10, CIAO2B, DNAAF6, SLC66A3, RILPL1, PGAP2, CAPZA2, CHMP3, CADPS2, AMIGO2, GZMK, LY9, PRKCE, EFTUD2, LOC100505782, IQCH,
RBBP8, NUP58, THBS1, SUPV3L1, RIMBP3B, LRRC28, TEX56P, LOC283693, DNAJB3P, TNPO1, LOC401052, IMMT, H1-10, ARIH2, SMYD5, RPL38, FOXRED1, MAPK6, SCARNA17, SNHG10, HCLS1, RPS19BP1, CD55, ARNT, ERLN,
NME2, SDHAF2, MKRN7P, MIR30A, BCRP3, SASH1, TBC1D10B, NSDHL, TBL3, NKIRAS1, RFX3, EXD3, PWP2, PPP2CB, TBC1D3F, APOL6, HDAC1, PNRC2, CAPN2, MAZ, GPR107, BLM, SLC25A10, LUC7L3, SUPT16H,
TAPBPL, CCT2, CARF, PNPLA2, PRH1-PRR4, EBPL, DEFB104B, EIF4A2, NEIL1, S100A8, STX4, RAP2A, STARD13, THOP1, MARCHF6, CALCOCO1, HIF1AN, AASDHPPT, CLIP2, CISD2, BDP1, MARS2, SF3A2, NPM2, COX4I1,
MAPK12, SPTLC2, EFCAB10, CHCHD10, ABHD2, RBL1, RAD17, MCTS2, THG1L, ANGPTL5, DUX4L3, CACNB3, C16orf86, LRRC3C, TMEM192, AQP12B, BCL2L13, SDF4, MTHFR, JUNB, PI15, FRS2, GLRX2, SMC1B, CNEP1R1,
SEC11C, GPC1, GUSB, TEX30, LOC646626, IMPDH2, ATP7A, AAK1, HOXA3, FXYD6, LRRC10B, BTBD2, MRPL52, RSPRY1, GOLGA6D, TLE2, MDC1, GCLC, LOC154761, NCLN, DCAF7, DHRS12, OTUD7B, GLIPR2, PDE12,
OLMALINC, EPCAM, KHK, LARP1, EPHA7, SSNA1, COX14, CHCHD2, PBRM1, ESCO2, GATD1, GGCX, SLC39A3, RMDN1, PXMP4, ITGA5, AIMP1, EXOSC7, HSPA6, NOL12, PRPF19, CBLN1, MTHFSD, MDGA2, ATP6V1E1,
C1orf53, ARF3, PPCDC, ALYREF, CAMKMT, CYP4F35P, CYTH1, KCNQ5, PHB2, LIPA, PSG11, MIR4711, CLHC1, RIC3, ENTPD7, GEM, ACOT11, DLX2, RRM1, MYF6, MIR759, ATG9A, ADRM1, NARS2, GNG5,
APRT, SRSF6, SKP1, LIAS, IDH3B, MIR339, APOBR, RUFY1, PAFAH1B3, MAPK13, PPT1, PLEKHG4, MATCAP1, ARHGAP30, SNORD49B, CCDC88A, NUP205, RDH11, LMOD1, RECQL5, RNFT1, FOXJ3, CRY2, TMBIM1, RINT1,
EIF2AK2, CSNK2A3, MIR3655, ATOH1, ORAI3, ANKRD52, TMCO1, HIPK1, DNAJC11, CBX3P2, AMMECR1L, FAM174B, TMED7-TICAM2, INTS9, GSDMD, CCNYL1, RIOX2, MMACHC, ERBIN, NOB1, EED, MIR4739, CSDE1, OTUB1, CHD1L,
PKM, CDCA2, RPL23AP7, ANKRD31, MIR3912, STEEP1, FAM20C, STX16, SNORD95, SWI5, FNIP1, PHF6, FBXL17, CCR9, TNRC6A, PARG, OTUD3, FHL2, CST8, BCAM, SPRYD4, EPOR, MYC, ALOX12P2, PNO1,
PCMT1, ME1, EXPH5, SOX13, ATP5F1E, HOXA11-AS, LOC100506713, TIMP2, CCDC163, NDUFA12, PPP1R15A, HHEX, AURKB, SLC30A1, MIR4687, CPEB4, METTL5, SNORD12C, SLC38A2, CCT6A, NR6A1, DGLUCY, NDUFS6, HAUS1, PXT1,
DRAM1, MIR29B1, DHX36, CH25H, AKT1S1, ELOB, POM121L4P, ARHGEF2, H2BC4, PRKG2, PRKAB1, MLXIPL, SRGN, RPL35, TMEM220, RGPD2, MIR3656, FBLIM1, MLKL, OAS2, MGC16275, PPP1R35, PPWD1, CNST, OSBP2,
KDM6B, GATA1, RHPN1-AS1, MAT2A, SARM1, TANGO2, PRORSD1P, GAS8-AS1, RBPJ, ATP6AP2, EXOSC9, ACTR1B, RAD9B, QSER1, EIF2S3, ATP8B3, LOC728175, RPGR, GALNT2, BIN1, KLHDC7A, DEF6, KRTAP12-4, EMC9, MIR5100,
TCP1, RBM39, AP1M2, MINDY4, NRIP3, ARX, DOHH, SFTPA1, KCNK16, C8orf74, PLAA, HOXC10, PIP5KL1, LOC389765, MAT1A, CTSB, DHX34, PAX5, APOC1, LOC100129361, CARS2, CELF3, SLX9, RPL23A, MYO7B,
DDX55, MTRNR2L8, SCN5A, POLI, NT5DC1, LTBR, BDH2, CLUH, SLTM, ERBB3, FAM86DP, CAMK1, DOC2A, PTP4A3, NRG2, MIR3180-4, SLC19A2, ABCA11P, MIR4754, H2AC8, NPPA, ASIC3, PAF1, IRGQ, GDF1,
PGF, CCNB1, CCNA1, PDE9A, RIOK2, SNORD54, ANAPC10, POP1, C1orf52, ALG11, C8orf76, EMC10, RNF138P1, MCRIP2, LGALS1, MTHFD2L, HBD, B9D1, LOC100505549, ERMP1, CDIP1, TJP3, MIOX, OSBPL8, TIMM17A,
CCDC174, COG4, ATP2B3, BDNF, GTPBP1, LOC100132741, MYL12A, DDX23, CENPO, PLEKHA7, MRPL2, FBXL9P, PSMB6, NOL9, ART5, DNAH10, LRIG1, DCLRE1A, RMRP, PUM2, SCARNA16, OPLAH, PHF20, ATG4B, NUMBL,
CCDC85C, CPSF2, SLC66A2, ENTPD2, CGRRF1, SLC12A4, POSTN, ADGRF4, GALT, NAMPT, SLC31A1, MIR423, EFCAB12, P3H4, CHRAC1, SNORD80, MLLT1, MIR320A, PAQR5, TMEM135, FUT6, EGLN3, PARD6B, ADH1A, NOL11,
SAMD12, PTRH1, SNRPC, OBSL1, TMEM272, GTF2A1, EIF2B1, ARHGAP24, H2AC17, PSMA3, SHPK, PYGO2, POLR2K, CPNE8, EFCAB14, SNORD114-23, CYP2W1, MYT1, QPCT, ADH5, REX1BD, HSPH1, RFC4, ACSM2B, SLC16A9,
PTGER2, ERG28, NAA30, PTPRVP, LAD1, ADAM15, LINC00467, BUD13, LTA4H, N4BP2, SQOR, ABCF1, QRICH1, ABHD4, MTMR9, ELAPOR1, TIMELESS, BEND3, LRRC8A, DMXL2, STAG3L3, RRM2, EIF2B4, GATAD1, MIR3184,
CXADRP2, FN1, PLEKHB1, IMPA2, DNAH14, BRF1, PHYKPL, EPHB3, MRPL19, SNX3, OTOAP1, NEU4, ILK, SPAG7, ECE2, MYBL2, OSTM1, DCUN1D3, SNAPIN, MIR1539, TMEM40, PDHA1, NFU1, CAGE1, AGPAT5,
RPS28, LOC400548, LY96, PLEC, RABIF, CIBAR1, PEMT, RYR1, PTPA, SKIDA1, TMEM216, MIR425, SCRN1, DAZAP2, KDF1, TMEM184A, APOLD1, CHDH, SFXN3, TMEM95, POGLUT2, SNAR-D, PPFIA3, RNF19A, RBP4,
NOP14, FLNB, DPY19L1, LRIG2, TNS1, ACOX1, MAP3K9, BCCIP, SEZ6L2, APBA3, SLC25A15, CPSF4, ASB9P1, KCNJ12, FANCF, SLC35B2, GLYR1, MACF1, SETD4, PLEKHO1, PHF20L1, PCNT, PPOX, FBXO31, ENKUR,
FLJ45079, CYTH2, MTRNR2L6, CAAP1, SNAR-I, KCNN4, CNOT12, COPS7B, IMPACT, SCARB1, GINS4, ITPKC, FZR1, H6PD, OST4, LOC730102, PDAP1, MCPH1, SLFN5, DNPH1, AQP7, MIR3928, HRH3, SPNS1, FAM135A,
TIGD5, SEPTIN8, APIP, BCS1L, NAP1L4, MIR561, NOC4L, CIAO3, PTMS, INSM1, KCNG1, BCKDHA, MOSPD2, SLC43A1, HDIP1, CIMIP2C, RUVBL1, FMO4, CHRNA1, SNORD74, CTNNA1, ATP5PB, DNAH7, AKR1C2, FUT8,
NRP2, DIRAS2, DNAJB2, LOC100288846, PLEKHA1, CCDC40, LOC399715, LRRC58, TAF4, LOC440910, SNORD35B, SFXN2, NSMCE2, CDADC1, ARL6IP6, DOK3, TMEM200B, STRADA, GLB1, MIR4661, PLA2G15, ADARB2-AS1, SLC16A11, GNLY, NSF,
TMBIM6, PPP4R3A, HLA-DMA, TET2, PTPRE, RNF149, AP1AR, CIMAP1D, SMIM8, SH2D6, GTF2F2, BORCS5, NECTIN3, MRPL30, CEP78, PRKAR2B, CLMB, CARMIL1, TBL1Y, RUSC2, PANK3, CIITA, MIR642A, IER3, SKAP2,
DERA, TMX1, NCR3LG1, RCL1, PTCD3, SLIRP, KAZALD1, ST7, CCR10, FANCL, LIG3, METTL25, ARMC1, NCKAP5L, TCF25, SOD1, DOLK, PITX1, KRTAP5-10, RHOF, PRKRIP1, KLHDC2, RERE, DOK1, SERTAD2

Set: USF1
upstream transcription factor 1. This gene encodes a member of the basic helix-loop-helix leucine zipper family, and can function as a cellular transcription factor. The encoded protein can activate transcription through pyrimidine-rich initiator (Inr) elements and E-box motifs. This gene has been linked to familial combined hyperlipidemia (FCHL). Alternative splicing of this gene results in multiple transcript variants. A related pseudogene has been defined on chromosome 21. [provided by RefSeq, Feb 2013] (NCBI Entrez Gene Database, 7391)
Link: http://www.ncbi.nlm.nih.gov/gene/7391
